B Cell Activation Involved in Immune Response (GO:0002312)
Homo sapiens, Enrichr library GO Biological Process 2026

Set type: genes annotated to a Gene Ontology biological process
Resource: http://www.geneontology.org/

Genes (33):
- MSH6 (mutS homolog 6)
- IFNA17 (interferon alpha 17)
- CD180 (CD180 molecule)
- IFNA6 (interferon alpha 6)
- IFNA5 (interferon alpha 5)
- EXOSC3 (exosome component 3)
- GPR183 (G protein-coupled receptor 183)
- IFNA14 (interferon alpha 14)
- IFNA7 (interferon alpha 7)
- IFNE (interferon epsilon)
- FCGR2B (Fc gamma receptor IIb)
- PCYT1A (phosphate cytidylyltransferase 1A, choline)
- IFNB1 (interferon beta 1)
- LIG4 (DNA ligase 4)
- IFNW1 (interferon omega 1)
- IFNA2 (interferon alpha 2)
- CD40LG (CD40 ligand)
- MSH2 (mutS homolog 2)
- IL40 (interleukin 40)
- IFNA4 (interferon alpha 4)
- IFNA13 (interferon alpha 13)
- GAPT (GRB2 binding adaptor protein, transmembrane)
- IFNA8 (interferon alpha 8)
- IFNA16 (interferon alpha 16)
- IFNA10 (interferon alpha 10)
- IFNK (interferon kappa)
- CD19 (CD19 molecule)
- IFNA21 (interferon alpha 21)
- SANBR (SANT and BTB domain regulator of CSR)
- EXOSC6 (exosome component 6)
- RNF168 (ring finger protein 168)
- BATF (basic leucine zipper ATF-like transcription factor)
- RNF8 (ring finger protein 8)
